Transcription factor: KIN (Kin17 DNA and RNA binding protein)
Species: Homo sapiens
Database: ChEA3 tissue library, prostate
Content: genes co-expressed with the factor in samples of this tissue

Co-expressed genes (300):
USP8, ZNF26, GPR82, HNRNPA1P54, FRA10AC1, SSTR2, NEGR1, YIPF4, PPARA, PLCE1, CD226, TRMT9B, PCDHA4, ZNF37BP, EYS, BBIP1, FAM221A, RUFY2, TRAPPC2, ODF2L, ZNF37A, RP11-307A17.2, ZNF527, ZNF234, HLA-DQA1,
CCDC30, ZC3H8, FAM47E, RNF125, ZNF506, DNAJC24, CATSPER2, AGO3, INTS6, SPATA6L, KIR3DX1, CCDC122, HTN3, TEX9, FOXP1, SYT15, OLA1P3, RP11-455G16.1, C4BPB, ZDHHC15, PGBD4, ZNF891, ZFP14, TMEM236, LRMDA,
KCNJ15, IGSF6, SERPINA10, ABRAXAS1, C5AR2, POU5F2, KATNAL2, ZKSCAN3, SP100, CYB5R5, GALR1, ASPA, CRYBB2P1, SLFN12L, ZNF774, ZNF333, HELB, OR7E94P, AC073065.3, TRAPPC3L, SLC35E3, ZNF793, SLC13A5, MDM4, RP5-1000K24.2,
PLEKHA5, KLF8, TMC2, ZNF382, ZNF397, HYKK, KLHL33, BCO2, NXNL2, USP33, ZNF419, TCAF2, ZBTB8B, RPAP2, GNRHR2, TRIM72, ALG11, ZNF347, RPS6KA5, RYR3, MACROD2, NIBAN3, ZNF660, GPALPP1, ZNF493,
TIGD1, ZNF283, ANKS4B, UGGT2, SFT2D2, PDE6A, EFCAB6, MIPOL1, DRC8, SHC4, AC008072.1, KLRD1, ZNF233, TYW5, NOPCHAP1, ZNF431, HTN1, CEP112, TPH2, CFAP97D1, POC1B, SHOX, TESPA1, ZNF280D, CTD-2554C21.2,
EFHC1, ACBD7, MTO1, RP11-169L17.3, CLN5, MAGI2, HINFP, PCDHB1, ADH4, MBD5, REL, RP11-646I6.3, NPAP1, GSG1, HSD17B2, CCDC169, CACNG8, INTU, ANKLE1, FRK, ABCA9, B4GALNT2, LHFPL5, WDPCP, CEP126,
DELEC1, OR11A1, DCDC1, ZC3H11D, TRIM13, MYLK3, ZNF519, LRRC57, CACNA1A, RP11-484L7.2, ZBTB25, ATP10B, KCNE4, C8orf34, KCNV1, KIAA1328, UGT1A1, SAG, MGAT4C, RILPL1, FBXL18, TBCK, MYCBPAP, CEP43, KPNA5,
FAM186A, ADAM32, CFL1P1, SLC14A2, AK9, GABPB2, YAF2, ZNF169, RP11-111M22.2, KYNU, ZNF568, ZNF66, AP1M1, ANXA13, ZNF430, ARHGAP15, TOGARAM2, MPV17L, C12orf76, ZBTB8A, FAM227A, MOGAT3, ATF7IP2, DDHD1, INO80C,
RP11-153M7.3, PPP5D1P, TCF23, FBXL2, ZNF557, ATP6V0A2, SBF2, FSIP2, MAB21L3, CSF2RA, PTH2R, ZNF546, TOGARAM1, RP11-226E21.4, TM2D1, ALG14, ESRRG, KLHL6, SMAD2, ITK, ZNF439, RABGAP1L, CYB5R4, ACSM2A, ERVW-1,
CTD-2521M24.4, ZNF826P, WHAMMP2, STK33, ZNF850, MMS22L, CRLF3, EPC1, ASB3, TCEANC2, ZNF8, DMAC2L, SOX6, EPB41L4A, NEDD4, EPPIN, ZFP82, ZNF665, AMN1, TMEM45A, FMO5, ZSCAN30, RP11-551L14.4, TUT4, ZNF200,
SPN, ZNF670-ZNF695, KRABD5, HERC2P8, TLCD2, FGF13, NPFFR1, DNAH7, N4BP2L2, SPEF2, TMEM67, CA5A, MCM9, BEST3, ABL2, HERC2P5, MTRFR, MYSM1, ACOT11, CMSS1, FAM241A, NPHP3, RSPH3, ZNF268, CYP46A1,
OPRD1, SULT1B1, GYG2P1, SLC18A1, GPR137C, NECTIN4-AS1, SLC35A3, DYNAP, ZNF562, GLIPR1L2, MCF2L2, RP11-504P24.3, CCDC125, ZNF713, FCAR, HACD4, ATXN3, CSTPP1, LINC02898, PCDHGA10, ADGRE2, LRP2BP, WHAMMP3, CSMD3, INSYN2A
